Organism: Homo sapiens
Source: miEAA, TransmiR Transcription factors precursor

microRNAs (1):
hsa-mir-125b-2

microRNA set: NSUN2
